Organism: Homo sapiens
Source: ChEA3 tissue library, ovary
Content: genes co-expressed with the factor in samples of this tissue

Co-expressed genes (300):
ZNF681 ZNF626 ZNF730 ZNF91 PLCG2 ZC3H6 ZNF254 KLHL24 ZNF440 TMEM106B ZNF493 ZNF426 S100PBP ZNF737 ZNF844 ZNF627 ZNF708 ZNF736 PTPN4 ZNF121 ZNF100 ZNF559 ZNF678 ZNF506 ZNF680
PIAS2 AGO3 ZBTB44 ZYG11B EXOC4 SFT2D2 SMAD2 YIPF4 MBOAT1 ZNF273 ZNF268 ZNF253 SPAST NOPCHAP1 ALG10B PEAK1 H2BC26 SCAI ZNF322 TIA1 PHIP ADAMTSL3 ZNF124 BLOC1S6 RPAP2
KANSL1L ZNF791 ZNF93 BIRC6 CEP68 RP11-255H23.2 H1-2 EPC1 MATR3 OPHN1 HELB ZBTB37 ZNF564 PCMTD1 SACK1A FGD4 ZNF451 VMA21 BICD1 RASSF9 ZNF148 PHC3 KIAA1328 ZNF33A NRSN1
FRK ZNF700 FAM228B SPATA31E2P ZKSCAN1 H2BC4 COP1 SLC35A3 CTD-2554C21.2 CLN5 ASTN2 LSM8 CYB5R5 ZBTB41 STK38L DUXAP9 BNIP3P10 ATF7IP BNIP3P8 ZNF558 ESR1 PATJ TIGD1 DNAJC16 ASB3
ZNF518A SAMD9 KRIT1 ZNF20 SPATA6L ZNF709 CYP4F9P ZNF562 ATM FBXO21 TCP11L2 RSBN1L MRPL42 ZNF266 UBN2 PPP1R9A MED28 REST ZNF623 ZNF37BP RIMBP3 TBC1D8B ZBTB10 PPEF2 ZNF432
ZNF397 SLC30A6 ZNF738 KLRD1 ZNF431 THADA RASEF RO60 PCMTD2 TCF4 ZFX PUS7L STK33 ZNF250 MIPOL1 ZNF98 H2BC21 RIMBP3C GNRHR SH3YL1 LCLAT1 DNAJC10 GTPBP10 RPL18A IRF2BP2
MGA ZNF66 PEX13 GSTO2 RICTOR ZNF252P H2BC13 UBR2 ZNF99 ELF2 FEM1B IFT70B CTD-2192J16.17 GTF2I HBP1 ZBTB8A VANGL1 N4BP2 TMEM45A DUSP19 ZNF117 WDPCP MTRFR CHL1 TBL1XR1
ZC3H11D SP3 ACADSB ZNF28 PSMD10P2 XIAP MPV17L AHR FAR2P1 L2HGDH ZNF529 TRPV6 ZNF561 ATXN3 H3C2 TRIM38 PEX1 DPY19L4 RP11-159H20.3 RP11-241F15.3 BMPR1A H1-5 ZNF543 ZNF800 H1-3
SENP7 LPP KCNB1 ODF2L THNSL1 ETNK1 CADM1 STON1 HDGFL1 HOOK3 WDR72 ZNF354B MOB1A RIF1 ZNF208 MFN1 PCDHA4 FAM181B ZNF419 SPG11 GABPB2 LRRC57 MED15P7 VN1R85P AC007790.4
PLLP POU5F2 EFCAB12 EPB41L4A EPM2AIP1 PLXDC2 DDX6 H1-4 CTD-2192J16.20 FUT8 PTK7 MAB21L3 MORC4 MAN1A2 FAM241A ARMC10 CREB1 ERBB4 AC073333.1 POLR1HASP TNRC6B SOD2 AOPEP AC003045.1 ABHD18
ZNF808 KCTD12 ZNF14 GLRX5 H2BC5 SINHCAF SUGT1 PRKCI PPP4R3B HAPSTR1 HNRNPA1P54 DENND11 ZNF670-ZNF695 XPO1 SHPRH GPD2 AC093826.1 ZNF101 KLHL14 PPM1A SULT1C5P LYPD1 ZNF24 CCDC122 ZNF382
FBXL5 TRIM73 INO80D H2AC20 DNAH14 ZNF781 RP11-536C10.3 ZNF26 EIF2AK2 DTD2 FUT1 GOLM2 TMPRSS11CP H4C4 MDM4 DCAF10 FKBP4P6 PJVK RP11-768G7.1 AFTPH CXCR4 RP11-690C23.5 CTNNB1 CAND1 ZNF770

Transcription factor: ZNF43 (zinc finger protein 43)
